Set: RGS8
Species: Homo sapiens
Database: Harmonizome dataset Pathway Commons Protein-Protein Interactions
Description: regulator of G-protein signaling 8. This gene is a member of the regulator of G protein signaling (RGS) family and encodes a protein with a single RGS domain. Regulator of G protein signaling (RGS) proteins are regulatory and structural components of G protein-coupled receptor complexes. They accelerate transit through the cycle of GTP binding and hydrolysis to GDP, thereby terminating signal transduction, but paradoxically, also accelerate receptor-stimulated activation. [provided by RefSeq, Jul 2008] (NCBI Entrez Gene Database, 85397)
Link: http://www.ncbi.nlm.nih.gov/gene/85397
Set type: interacting protein
Association: protein-protein associations from low-throughput or high-throughput protein-protein interaction data
Measurement: association by data aggregation

Genes (9):
- ADRB2 (adrenoceptor beta 2)
- GNA11 (G protein subunit alpha 11)
- GNA14 (G protein subunit alpha 14)
- GNA15 (G protein subunit alpha 15)
- GNAI1 (G protein subunit alpha i1)
- GNAI2 (G protein subunit alpha i2)
- GNAI3 (G protein subunit alpha i3)
- GNAO1 (G protein subunit alpha o1)
- GNAQ (G protein subunit alpha q)
